Gene set: striated muscle cell development
Species: Homo sapiens
Database: Harmonizome dataset GO Biological Process Annotations 2015
Description: The process whose specific outcome is the progression of a striated muscle cell over time, from its formation to the mature structure. Striated muscle cells contain fibers that are divided by transverse bands into striations, and cardiac and skeletal muscle are types of striated muscle. (Gene Ontology, GO_0055002)
Link: http://amigo.geneontology.org/amigo/term/GO:0055002
Set type: biological process

Genes (66):
AFG3L2, MYOD1, WNT10B, CACNB4, WFIKKN1, SPEG, MAML1, CCNB1, GPX1, XK, DNER, CAV2, SMYD3, LMNA, SMO, STAC3, BMP10, DMD, MYH6, HDAC2, CXADR, ATG7, LEF1, CDK1, NEXN,
SDC1, HOMER1, DICER1, KEL, MYORG, TTN, XIRP1, FHL2, BIN3, P2RX2, CHRNB1, TCAP, MYL2, PTCD2, SGCB, CAV3, PITX2, NKX2-5, ATG5, IGF1, FLNC, POPDC1, PPP3CA, TBX3, SLC8A1,
MYOG, HEY2, POPDC2, WFIKKN2, MYH11, RYR1, UCHL1, VEGFA, ACTA1, SKI, CACNA1S, CACNA2D2, LRRC10, TMTC3, NKX2-6, MYH10
